# positive regulation of cytosolic calcium ion concentration involved in phospholipase C-activating G-protein coupled signaling pathway (GO:0051482)

Organism: Danio rerio
Source: FishEnrichr library GO Biological Process 2018
Set type: genes annotated to a Gene Ontology biological process

Genes (29):
drd3, drd4-rs, drd4a, f2r, f2r2.1, f2rl1.1, gpr17, gpr174, gpr18, gpr184, gpr20, gpr35, gpr4, gpr55a, gpr65, LOC100329768, LOC100333265, LOC101882856, lpar4, lpar5b, lpar6a, lpar6b, p2ry10, p2ry8, si:ch211-132e22,
si:ch211-132p1, si:dkey-163m14, si:dkey-96n2, tm4sf21b
